Phenotype: Pectoralis amyotrophy
Species: Homo sapiens
Database: Human Phenotype Ontology gene annotations
Description: Wasting of the pectoral muscles, i.e., of the pectoralis major and pectoralis minor. This finding is often manifested by prominent axillary creases or double axillary creases.
Identifier: HP:0012037
Synonyms: Wasting of pec muscles
Parent terms: is a Skeletal muscle atrophy; is a Abnormal pectoral muscle morphology

Genes with this phenotype in their diseases (6):
- CAPN3 (calpain 3): Calpain-3-related limb-girdle muscular dystrophy R1 (ORPHA:267, frequent)
- DNMT3B (DNA methyltransferase 3 beta): Facioscapulohumeral dystrophy (ORPHA:269, frequent)
- DUX4 (double homeobox 4): Facioscapulohumeral dystrophy (ORPHA:269, frequent)
- DUX4L1 (double homeobox 4 like 1 (pseudogene)): Facioscapulohumeral dystrophy (ORPHA:269, frequent)
- FRG1 (FSHD region gene 1): Facioscapulohumeral dystrophy (ORPHA:269, frequent)
- SMCHD1 (structural maintenance of chromosomes flexible hinge domain containing 1): Facioscapulohumeral dystrophy (ORPHA:269, frequent)
